Blood-plasmablast
Homo sapiens, Harmonizome dataset Tabula Sapiens Gene-Cell Associations

plasmablast from blood associated with CL_0000980 (Tabula Sapiens)

Set type: cell type
Association: gene-cell type associations by differential expression of gene across cell types
Measurement: gene expression by RNA-seq

Genes (100):
PRPS2, TPM1, KHK, TXNDC5, AGMAT, CSTB, RAB11FIP3, GHRL, SLC25A4, IGF2BP3, ACP5, PKIA, PFKP, AKR1B1, EMC10, LPCAT1, CRYL1, FDX1, GCHFR, PPP1R12B, PSAT1, HOPX, MDH1, GUCA1B, ECHDC3,
SC5D, DENND5B, KCNQ5, DPF3, MYBL2, NAT14, SHMT1, PDLIM5, HILPDA, CEND1, MZB1, BMP8B, NPIPB6, DECR2, TYMS, TESC, QPRT, FASN, FTL, ACTA2, SUCLG1, ARID3A, SLC16A1, ELP5, SHCBP1,
TRIM24, MFSD2A, USP28, LACTB2, QDPR, AGFG2, IFI6, CHCHD10, CHEK1, CTSH, XRCC4, TTC38, SORBS2, CISD1, ATP2A2, COL8A1, ANXA4, PPP1R16A, CPNE5, PEPD, CFL2, MAGEF1, PERP, PGM1, ACY3,
CADM1, ORC6, ANKRD36C, MAGED1, TLE6, CD38, MSRA, PDHA1, GPRC5D, GYS1, SLC25A10, PDLIM7, ASRGL1, GCSH, LDHB, TMEM97, CCDC34, HIGD1A, BZW2, BLM, MBIP, PRDX2, BPHL, SNRNP25, PHPT1
